leiomyosarcoma
Homo sapiens, Harmonizome dataset HPO Gene-Disease Associations

A sarcoma containing large spindle cells of smooth muscle. Although it rarely occurs in soft tissue, it is common in the viscera. It is the most common soft tissue sarcoma of the gastrointestinal tract and uterus. The median age of patients is 60 years. (From Dorland, 27th ed; Holland et al., Cancer Medicine, 3d ed, p1865). A malignant smooth muscle cancer that can arise almost anywhere in the body, but is most common in the uterus, abdomen, or pelvis.|An uncommon, aggressive malignant smooth muscle neoplasm, usually occurring in post-menopausal women. It is characterized by a proliferation of neoplastic spindle cells. Morphologic variants include epithelioid, granular cell, inflammatory and myxoid leimyosarcomas. (Experimental Factor Ontology, EFO_0000564)

Link: http://compbio.charite.de/hpoweb/showterm?id=HP:0100243
Set type: phenotype
Association: gene-phenotype associations by mapping disease genes to disease phenotypes
Measurement: association by data aggregation

Genes (20):
PTPRJ FH EP300 RAD54B AKT1 BAX FGFR3 PTPN12 MCC AXIN2 PIK3CA APC PDGFRL TP53 CTNNB1 BUB1B MLH3 NRAS DCC FLCN
